GO term: negative regulation of translational initiation in response to stress
Species: Caenorhabditis elegans
Database: Gene Ontology annotations
Description: Any process that stops, prevents or reduces the rate of translation initiation as a result of a stimulus indicating the organism is under stress.
Identifier: GO:0032057
Synonyms: down regulation of translation initiation in response to stress; down-regulation of translation initiation in response to stress; downregulation of translation initiation in response to stress
Parent terms: is a negative regulation of translational initiation; part of response to stress
Aspect: biological process
Evidence codes: IBA biological aspect of ancestor

Genes annotated directly (2):
- zyg-1 (putative serine/threonine-protein kinase zyg-1): involved in, IBA
- gcn-2 (Eukaryotic translation initiation factor 2-alpha kinase gcn-2): involved in, IBA
